Organism: Caenorhabditis elegans
Source: WormBase anatomy annotations

Genes expressed here (12):
- ceh-20 (Homeobox protein ceh-20): WBPaper00025016
- cki-1 (Cyclin-dependent kinase inhibitor 1): WBPaper00029059
- ddb-1 (DNA damage-binding protein 1): WBPaper00028868
- ect-2 (Protein ECT2): WBPaper00026774
- lin-12 (lin-12/Notch intracellular domain): WBPaper00041920
- lin-14 (Protein lin-14): WBPaper00001137; WBPaper00001468
- nhr-25 (Nuclear hormone receptor family member nhr-25): WBPaper00024419
- nlp-26 (Neuropeptide-Like Protein): WBPaper00059670
- ref-2 (Zinc finger transcription factor ref-2): WBPaper00005355
- sel-2 (Putative neurobeachin homolog): uncertain, WBPaper00005281
- sur-2 (Mediator of RNA polymerase II transcription subunit 23): WBPaper00002286
- sur-5 (Acetoacetyl-CoA synthetase): uncertain, WBPaper00003142

Structure: P2.p
descendent cell of P2, posterior
Identifier: WBbt:0006890
Parent terms: is a post-embryonic cell
